Organism: Homo sapiens
Source: DisGeNET, all sources
Class: Disease or Syndrome

Score 0.3 or more (7):
- TOR1A (torsin family 1 member A)
- GNAL (G protein subunit alpha L)
- GLRA1 (glycine receptor alpha 1)
- ALDH5A1 (aldehyde dehydrogenase 5 family member A1)
- PRKRA (protein activator of interferon induced protein kinase EIF2AK2)
- KMT2B (lysine methyltransferase 2B)
- THAP1 (THAP domain containing 1)

Disease: Dystonias, Sporadic
UMLS: C0752206
